Set: MP_CALCIFIED_SKIN
Species: Mus musculus
Database: MSigDB 2026.2.Mm, Mammalian Phenotype Ontology
Description: pathologic deposition of calcium salts in the skin
Exact source: MP:0003196

Members (5):
Abcc6 Enpp1 Galnt3 Kl Nt5e
